# Mastocytosis

Organism: Homo sapiens
Source: Harmonizome dataset DISEASES Text-mining Gene-Disease Association Evidence Scores 2025
Set type: disease
Association: gene-disease associations from automated text-mining of biomedical literature
Measurement: association by text-mining

OMIM mapping confirmed by DO. [LS]. (Human Disease Ontology, DOID_350)

Genes (433):
KIT, KITLG, FIP1L1, CMA1, CD2, ATP7A, PDGFRA, IL9, TPSAB1, MRGPRX2, IL3, ASXL1, IL5, IL4, IL13, SRSF2, ABL1, TET2, FLT3, JAK2, PDGFRB, CD34, CPA3, RUNX1, IL33,
CPA4, SIGLEC8, TNFRSF8, ENPP3, TSLP, BCR, IFNA2, TAC1, IL31, NTRK1, LYN, IFNA1, STAT5B, IL6, IFNA5, IFNA16, IFNA7, IFNA6, IFNA21, IFNA10, IFNA14, IFNA8, IFNA13, IFNA4, IFNA17,
CD4, STAT5A, TPSD1, FGFR1, IL3RA, IL10, TPSG1, IFNG, TNF, CD33, HRH1, IL4R, HDC, CD63, FCER1A, ETNK1, CHIC2, CSF2, SETBP1, CCL11, TGFB1, DNMT3A, PTPRC, IL1B, CALR,
NGF, STAT6, IL2, AKT1, NRAS, CCL26, IL9R, U2AF1, RUNX1T1, ETV6, IL17A, CSF3R, IL5RA, PTGDR2, CRH, HRH4, ATP4A, ATP12A, SYK, CD8A, SRC, CCR3, EPX, CYSLTR1, GATA2,
AOC1, CRLF2, HRH2, OGA, ANPEP, KNG1, FCGR3A, PTPN11, CD1A, PIK3CD, CD1E, STAT3, RNASE3, IL1A, CD1B, CD1D, NPM1, PIK3CG, FYN, PIK3CA, BTK, FCGR3B, PIK3CB, CTSG, EZH2,
NTS, JAK1, CD1C, VIP, ACE, ITGAM, CCL2, CD300A, GATA1, CRHR1, FCER2, CXCL8, CD38, RNASE2, CCL5, GATA3, SERPING1, IDH2, ZRSR2, CD68, CR1, FOXP3, IL18, IL31RA, MITF,
MPO, TPSB2, LAT2, OR51Q1, FCGR1A, SH2B3, CBL, SPI1, FCGR2B, CCL3, JAK3, IDH1, ALB, ITGAX, MILR1, ZMYM2, MTOR, ALK, CD19, CSF1R, ADGRE2, TP53, C5AR1, IL33R, TNFSF4,
CDH26, CCL17, XKR5, BRAF, TLR4, MAPK3, IL15, CD7, HNMT, IL17RB, MPL, TNFSF11, LTC4S, CD52, BCL2, GNB1, FLG, MCL1, IL22, B2M, FUT4, OSM, FLG2, PRKG2, RARA,
CLEC11A, KRAS, CD5, TLR2, SIGLEC6, PTGDS, CEBPA, CD9, MYH11, STAT1, CSF3, RASGRP4, EPO, GAB2, CD69, CXCL1, IL2RA, BCL2L1, BCL2L11, TRPV1, PRG2, GRB2, CCL24, TBX21, FGF2,
HRH3, FN1, NF1, KDR, THPO, GAST, IL25, EGFR, SRGN, CRP, PXDN, PXDNL, CCL4, MYD88, ICAM1, EVPL, CD40, HCK, CCL23, IL7, CXCL10, CYSLTR2, C3AR1, SIGLEC7, CD22,
BMP2K, IL7R, TNFRSF4, GZMB, FCGR2A, CD44, VCAM1, VAV1, TNFSF8, NCAM1, CRHR2, GAPDH, IL13RA1, NFKB1, IRF4, LCK, AREG, TET1, ACTB, CD40LG, TACR1, SPN, CXCR2, ITGAE, SOST,
TSLIG2, PHF6, CTLA4, CD86, IKZF1, CXCL12, LAT, SHC1, RAG2, STUB1, CD274, TET3, CASP3, SETD2, RET, EPRS1, CLC, CXCR4, ANXA5, HPGDS, MMP9, FCER1G, MME, IL11, CLEC12A,
CDC42, CD80, IDO1, CD48, TLR3, NGFR, FGF9, NTRK3, FGF7, STAG2, TGM2, SELL, IL1R1, EPOR, TNFRSF11B, IL37, OCLN, FGF20, PLCG1, GOLGA4, PIK3C3, FGF3, CCR2, PTEN, CCL1,
FGF6, PLCG2, FGF10, FGF4, FGF22, IL16, TPH1, TRPA1, TYK2, FGF18, FGF16, FGFR3, PDCL, CYP3A4, EDN1, IL1RAP, FGF17, CHGA, CD207, FGF5, KLRG1, FGF8, EGF, NLRP3, PTH,
LOC102723407, CTNNB1, CSF1, CLDN2, ITLN2, ARG1, CBFB, TLR9, F3, CCL22, CAMP, CD58, FLT1, CTRL, POSTN, THY1, RETNLB, IDO2, CST5, CR2, PTGS1, SH3BP2, FLT3LG, MYC, POMC,
CORT, ERBB2, CAPN14, SST, CCL20, MAP2K1, SDC1, HSP90AA1, F2RL1, TFRC, HRAS, CCR1, LEMD3, AGT, MS4A2, FOS, RAC2, PRF1, TJP1, BGLAP, JUN, ITGB3, CTSC, HSP90AB1, BDNF,
ACKR2, IGF1R, DKK1, LTB4R2, OSMR, NTRK2, ITGA4, PECAM1, IFNB1, CISH, ELANE, RBM44, HDAC9, CLEC7A, KARS1, MS4A1, CD28, DNTT, WT1, GYPA, CDK5RAP2, PROM1, NCR1, ITGB2, DPP4,
IL17RA, PAX5, PLA2G3, DSG1, CXCR3, ITGAL, GPR35, FGR
